GO term: adult heart development
Species: Sus scrofa
Database: Gene Ontology annotations
Description: The process whose specific outcome is the progression of the adult heart over time, from its formation to the mature structure.
Identifier: GO:0007512
Parent terms: is a heart development
Aspect: biological process
Evidence codes: IBA biological aspect of ancestor; IEA electronic annotation

Genes annotated directly (1):
- MYH7 (myosin heavy chain 7): involved in, IBA

Genes annotated directly: involved in, IEA (5):
HAND2 BMP10 APLNR TCAP NKX2-5
